Gene list: insulin receptor binding
Species: Homo sapiens
Database: Harmonizome dataset GO Molecular Function Annotations
Description: Interacting selectively and non-covalently with the insulin receptor. (Gene Ontology, GO_0005158)
Link: http://amigo.geneontology.org/amigo/term/GO:0005158
Set type: molecular function
Association: gene-molecular function associations from curated gene annotations
Measurement: association by literature curation

Genes (33):
- LMBRD1 (LMBR1 domain containing 1)
- IRS4 (insulin receptor substrate 4)
- SNX1 (sorting nexin 1)
- SRC (SRC proto-oncogene, non-receptor tyrosine kinase)
- INS (insulin)
- IGF2 (insulin like growth factor 2)
- GRB10 (growth factor receptor bound protein 10)
- SNX2 (sorting nexin 2)
- DOK6 (docking protein 6)
- FRS2 (fibroblast growth factor receptor substrate 2)
- PDPK1 (3-phosphoinositide dependent protein kinase 1)
- IGF1R (insulin like growth factor 1 receptor)
- IRS1 (insulin receptor substrate 1)
- DOK2 (docking protein 2)
- SNX4 (sorting nexin 4)
- SHC1 (SHC adaptor protein 1)
- DOK7 (docking protein 7)
- DOK3 (docking protein 3)
- IGF1 (insulin like growth factor 1)
- DOK4 (docking protein 4)
- PIK3R1 (phosphoinositide-3-kinase regulatory subunit 1)
- PTPN1 (protein tyrosine phosphatase non-receptor type 1)
- PTPN11 (protein tyrosine phosphatase non-receptor type 11)
- DOK5 (docking protein 5)
- IRS2 (insulin receptor substrate 2)
- SORBS1 (sorbin and SH3 domain containing 1)
- TLN2 (talin 2)
- PHIP (PHIP subunit of CUL4-Ring ligase complex)
- TLN1 (talin 1)
- ENPP1 (ectonucleotide pyrophosphatase/phosphodiesterase 1)
- INSL3 (insulin like 3)
- FRS3 (fibroblast growth factor receptor substrate 3)
- DOK1 (docking protein 1)
